Organism: Danio rerio
Source: FishEnrichr library Phenotype GeneRIF Predicted zscore
Set type: genes predicted for the term from their co-expression with genes already linked to it

Genes (86):
- heg1 (heart development protein with EGF like domains 1)
- smad7 (SMAD family member 7)
- fbln1 (fibulin 1)
- fgf10b (fibroblast growth factor 10b)
- pcsk5a (proprotein convertase subtilisin/kexin type 5a)
- aqp8a.1 (aquaporin 8a, tandem duplicate 1)
- prdm1a (PR domain containing 1a, with ZNF domain)
- igf2b (insulin like growth factor 2b)
- bmp2a (bone morphogenetic protein 2a)
- tbx2b (T-box transcription factor 2b)
- epas1b (endothelial PAS domain protein 1b)
- rbm24a (RNA binding motif protein 24a)
- col1a1a (collagen, type I, alpha 1a)
- pax2a (paired box 2a)
- osbpl2a (oxysterol binding protein-like 2a)
- kdr (kinase insert domain receptor (a type III receptor tyrosine kinase))
- lef1 (lymphoid enhancer binding factor 1)
- sox5 (SRY-box transcription factor 5)
- zeb1b (zinc finger E-box binding homeobox 1b)
- il6st (interleukin 6 cytokine family signal transduce)
- cyp26b1 (cytochrome P450 family 26 subfamily B member 1)
- six7 (SIX homeobox 7)
- atp2b1a (ATPase plasma membrane Ca2+ transporting 1a)
- six1b (SIX homeobox 1b)
- rhoua (ras homolog family member Ua)
- jupa (junction plakoglobin a)
- bmp10 (bone morphogenetic protein 10)
- dusp6 (dual specificity phosphatase 6)
- fosl2 (FOS like 2, AP-1 transcription factor subunit)
- flt1 (fms related receptor tyrosine kinase 1)
- tgfb2 (transforming growth factor, beta 2)
- col1a1b (collagen, type I, alpha 1b)
- creb3l2 (cAMP responsive element binding protein 3 like 2)
- gna13a (G protein subunit alpha 13a)
- mmp14a (matrix metallopeptidase 14a (membrane-inserted))
- ltbp3 (latent transforming growth factor beta binding protein 3)
- adgra2 (adhesion G protein-coupled receptor A2)
- itgav (integrin subunit alpha V)
- myo6b (myosin VIb)
- klf6a (KLF transcription factor 6a)
- glra1 (glycine receptor, alpha 1)
- atoh1a (atonal bHLH transcription factor 1a)
- hes1 (hes family bHLH transcription factor 1)
- tmc2a (transmembrane channel-like 2a)
- rfx2 (regulatory factor X, 2 (influences HLA class II expression))
- rhol (rhodopsin, like)
- gfi1aa (growth factor independent 1A transcription repressor a)
- myo1ea (myosin IEa)
- opn1sw2 (opsin 1 (cone pigments), short-wave-sensitive 2)
- otol1a (otolin 1a)
- tmc1 (transmembrane channel-like 1)
- fgf10a (fibroblast growth factor 10a)
- zbtb4 (zinc finger and BTB domain containing 4)
- srgap2 (SLIT-ROBO Rho GTPase activating protein 2)
- klf2a (KLF transcription factor 2a)
- prdm5 (PR domain containing 5)
- notch1b (notch receptor 1b)
- and2 (actinodin2)
- rho (rhodopsin)
- cdh2 (cadherin 2, type 1, N-cadherin (neuronal))
- ppp2r3a (protein phosphatase 2, regulatory subunit B'', alpha)
- tgfb3 (transforming growth factor, beta 3)
- kcng4b (potassium voltage-gated channel modifier subfamily G member 4b)
- wnk1b (WNK lysine deficient protein kinase 1b)
- msrb3 (methionine sulfoxide reductase B3)
- csrp1a (cysteine and glycine rich protein 1a)
- cav1 (caveolin 1)
- fgfrl1b (fibroblast growth factor receptor like 1b)
- elovl4b (ELOVL fatty acid elongase 4b)
- itga8 (integrin subunit alpha 8)
- and1 (actinodin1)
- lama5 (laminin subunit alpha 5)
- angptl2b (angiopoietin like 2b)
- abrab (actin binding Rho activating protein b)
- vap (vascular associated protein)
- ccdc80 (coiled-coil domain containing 80)
- macf1a (microtubule actin crosslinking factor 1a)
- kremen1 (kringle containing transmembrane protein 1)
- mmp11a (matrix metallopeptidase 11a)
- gas6 (growth arrest specific 6)
- foxo4 (forkhead box O4)
- hmcn2 (hemicentin 2)
- cdh5 (cadherin 5)
- opn4.1 (opsin 4.1)
- pax6b (paired box 6b)
- vsx1 (visual system homeobox 1 homolog, chx10-like)

Gene list: cristae formation
